microRNA set: Fc receptor signaling pathway (GO:0038093)
Species: Homo sapiens
Database: miEAA, GO Annotations indirect mature

microRNAs (90):
hsa-miR-19a-3p hsa-miR-6779-5p hsa-miR-877-3p hsa-miR-193b-3p hsa-miR-1827 hsa-miR-222-3p hsa-miR-549a-3p hsa-miR-3122 hsa-miR-8063 hsa-miR-20a-5p hsa-miR-4774-5p hsa-miR-149-3p hsa-miR-4490 hsa-miR-4281 hsa-miR-146b-5p hsa-miR-3913-5p hsa-miR-1260a hsa-miR-4793-3p hsa-miR-4743-5p hsa-miR-3689b-3p hsa-miR-2276-5p hsa-miR-650 hsa-miR-583 hsa-miR-150-5p hsa-miR-642a-5p
hsa-miR-7703 hsa-miR-1236-3p hsa-miR-5684 hsa-miR-24-3p hsa-miR-4524b-3p hsa-miR-450a-1-3p hsa-miR-661 hsa-miR-7152-3p hsa-miR-766-3p hsa-miR-6849-3p hsa-miR-4713-5p hsa-miR-34a-5p hsa-miR-3937 hsa-miR-186-5p hsa-miR-6785-5p hsa-miR-1273h-5p hsa-miR-30b-3p hsa-miR-1910-3p hsa-miR-939-3p hsa-miR-4486 hsa-miR-508-5p hsa-miR-7106-5p hsa-miR-4701-3p hsa-miR-6729-5p hsa-miR-6513-5p
hsa-miR-1262 hsa-miR-3689c hsa-miR-6780a-5p hsa-miR-2467-3p hsa-miR-6511a-5p hsa-miR-517-5p hsa-miR-181c-5p hsa-miR-532-3p hsa-miR-3612 hsa-miR-6512-3p hsa-miR-6720-5p hsa-miR-504-5p hsa-miR-137-3p hsa-miR-218-5p hsa-miR-133a-3p hsa-miR-940 hsa-miR-6808-5p hsa-miR-1260b hsa-miR-6883-5p hsa-miR-4284 hsa-miR-199b-5p hsa-miR-887-5p hsa-miR-6893-5p hsa-miR-335-5p hsa-miR-30c-2-3p
hsa-miR-4305 hsa-miR-4649-5p hsa-miR-6089 hsa-miR-3620-3p hsa-miR-6788-5p hsa-miR-6736-5p hsa-miR-30c-1-3p hsa-miR-221-3p hsa-miR-4728-5p hsa-miR-6799-5p hsa-miR-6892-3p hsa-miR-4504 hsa-miR-2116-3p hsa-miR-1224-3p hsa-miR-3689a-3p
